# L-threonine transmembrane transporter activity

Organism: Escherichia coli K-12
Source: Gene Ontology annotations
Aspect: molecular function
Evidence codes: EXP inferred from experiment; IDA direct assay; IMP mutant phenotype

Enables the transfer of L-threonine from one side of a membrane to the other. L-threonine is (2R*,3S*)-2-amino-3-hydroxybutanoic acid.

Genes annotated directly (3):
- sstT (serine/threonine:Na(+) symporter): enables, IDA PMID:12097162
- tdcC (threonine/serine:H(+) symporter TdcC): enables, EXP PMID:2115866; IMP PMID:2115866
- thrP (threonine/serine:H(+) symporter ThrP): enables, IDA PMID:37025642

Further genes annotated to more specific terms (3):
- rhtC (L-threonine exporter)
- rhtB (L-homoserine/L-homoserine lactone/L-threonine exporter)
- rhtA (L-threonine/L-homoserine exporter)

Identifier: GO:0015195
Parent terms: is a neutral L-amino acid transmembrane transporter activity; is a L-amino acid transmembrane transporter activity
Child terms with annotated genes: threonine efflux transmembrane transporter activity (4)
